Organism: Caenorhabditis elegans
Source: WormBase anatomy annotations

Genes expressed here (4):
- hcp-3 (Histone H3-like centromeric protein hcp-3): uncertain, WBPaper00005281
- elt-6 (Transcription factor elt-6): WBPaper00004833
- egl-18 (Putative transcription factor egl-18): WBPaper00004833
- nhr-2 (Nuclear hormone receptor family member nhr-2): uncertain, WBPaper00002779

Genes expressed here: WBPaper00040986 (4):
nhr-49, R144.3, saeg-2, ceh-36

Structure: ABalpappap
embryonic cell
Identifier: WBbt:0006327
Parent terms: is a embryonic cell
